rhabdomere
Drosophila melanogaster, Gene Ontology annotations

The specialized microvilli-containing organelle on the apical surfaces of a photoreceptor cell containing the visual pigment rhodopsin and most of the proteins involved in phototransduction.

Identifier: GO:0016028
Parent terms: is a plasma membrane bounded cell projection
Child terms with annotated genes: inaD signaling complex (10); subrhabdomeral cisterna (4); rhabdomere membrane (13); rhabdomere microvillus (8)
Aspect: cellular component
Evidence codes: IDA direct assay; IEA electronic annotation; IMP mutant phenotype; TAS traceable author statement

Genes annotated directly (36):
- arm (armadillo): located in, IDA PMID:10639730
- Arr1 (Arrestin 1): located in, IDA PMID:16213818; IDA PMID:8316831; IEA
- Arr2 (Arrestin 2): colocalizes with, IDA PMID:20176938 | located in, IDA PMID:15233920; IDA PMID:16213818; IDA PMID:20869596; IDA PMID:8316831; 1 more
- Cam (Calmodulin): located in, TAS PMID:10611962; IDA PMID:8235618
- Cdc42 (Cell division cycle 42): located in, IMP PMID:14744998
- chp (chaoptin): located in, IDA PMID:22417167; IDA PMID:24705015
- cno (canoe): located in, IDA PMID:10639730
- crb (crumbs): located in, IDA PMID:19834743; IDA PMID:22105348; IDA PMID:32579558
- didum (dilute class unconventional myosin): located in, IDA PMID:22105348
- Galphaq (G protein alpha subunit q): located in, TAS PMID:10611962; IDA PMID:7946351; IEA
- Gbeta76C (G protein beta subunit 76C): located in, IDA PMID:10608815; TAS PMID:10611962; IDA PMID:7982946; IEA
- Ggamma30A (G protein gamma subunit 30A): located in, IDA PMID:10608815; IEA
- inaC (inactivation no afterpotential C): located in, IDA PMID:16301334; IDA PMID:1962207
- inaD (inactivation no afterpotential D): located in, IDA PMID:11931743; IDA PMID:16301334; IDA PMID:20404479; IEA
- inaF-B (inaF-B): located in, IDA PMID:32434796
- inaF-C (inaF-C): located in, IDA PMID:32434796
- ktub (king tubby): located in, IDA PMID:23228091; IEA
- Mob2 (Mob2): located in, IDA PMID:19834743
- Moe (Moesin): located in, IDA PMID:31371377; IEA
- ninaC (neither inactivation nor afterpotential C): located in, IDA PMID:10321249; IDA PMID:1569127; IDA PMID:2449973; IDA PMID:8335687
- ninaE (neither inactivation nor afterpotential E): located in, IDA PMID:18034157; IDA PMID:1838762; IDA PMID:1913822; IDA PMID:25002678; 1 more
- norpA (no receptor potential A): located in, IDA PMID:16301334; IDA PMID:1662208
- PIP82 (PIP82): located in, IDA PMID:32579558; IEA
- Rac1 (Rac1): located in, IDA PMID:11110667
- Rh5 (Rhodopsin 5): is active in, IDA PMID:10594055; IDA PMID:8982159
- Rh6 (Rhodopsin 6): is active in, IDA PMID:10594055
- rtp (retinophilin): located in, IDA PMID:17285308; IDA PMID:20107052; IDA PMID:20739554
- Sec5 (Secretory 5): located in, IDA PMID:15897260
- Sec6 (Secretory 6): located in, IDA PMID:15897260
- Sec8 (Secretory 8): located in, IDA PMID:15897260
- Slik (Sterile20-like kinase): located in, IDA PMID:31371377
- Synd (Syndapin): located in, IDA PMID:31371377
- trp (transient receptor potential): located in, IDA PMID:10632594; IDA PMID:11931743; IDA PMID:16301334; IDA PMID:2516726; 1 more
- Trpgamma (Transient receptor potential cation channel gamma): located in, IDA PMID:10896160; IEA
- trpl (transient receptor potential-like): located in, TAS PMID:10611962; IDA PMID:11931743; IEA
- WASp (WASp): located in, IMP PMID:14744998

Genes annotated directly: located in, IEA (7):
- Frmd5 (FERM domain containing)
- Mer (Merlin)
- CDase (Ceramidase)
- Sec15 (Secretory 15)
- apolpp (apolipophorin)
- Cdep (Chondrocyte-derived ezrin-like domain containing protein)
- yrt (yurt)

Further genes annotated to more specific terms (8):
Xport-B, Fkbp59, prom, Sos, boss, PIP5K59B, rdgB, Calx
